# PIP(20:4(8Z,11Z,14Z,17Z)/16:0)

Organism: Homo sapiens
Source: Harmonizome dataset HMDB Metabolites of Enzymes
Set type: metabolite
Association: protein-metabolite associations by manual literature curation
Measurement: association by literature curation

Genes (80):
- ACAP1 (ArfGAP with coiled-coil, ankyrin repeat and PH domains 1)
- ASAP1 (ArfGAP with SH3 domain, ankyrin repeat and PH domain 1)
- ATP10A (ATPase phospholipid transporting 10A (putative))
- ATP10B (ATPase phospholipid transporting 10B (putative))
- ATP10D (ATPase phospholipid transporting 10D (putative))
- ATP11A (ATPase phospholipid transporting 11A)
- ATP11B (ATPase phospholipid transporting 11B (putative))
- ATP11C (ATPase phospholipid transporting 11C (ATP11C blood group))
- ATP8A1 (ATPase phospholipid transporting 8A1)
- ATP8A2 (ATPase phospholipid transporting 8A2)
- ATP8B1 (ATPase phospholipid transporting 8B1)
- ATP8B2 (ATPase phospholipid transporting 8B2)
- ATP8B3 (ATPase phospholipid transporting 8B3)
- ATP8B4 (ATPase phospholipid transporting 8B4 (putative))
- ATP9A (ATPase phospholipid transporting 9A)
- CAVIN2 (caveolae associated protein 2)
- INPP5D (inositol polyphosphate-5-phosphatase D)
- INPPL1 (inositol polyphosphate phosphatase like 1)
- PIGA (phosphatidylinositol glycan anchor biosynthesis class A)
- PIGB (phosphatidylinositol glycan anchor biosynthesis class B)
- PIGC (phosphatidylinositol glycan anchor biosynthesis class C)
- PIGF (phosphatidylinositol glycan anchor biosynthesis class F)
- PIGG (phosphatidylinositol glycan anchor biosynthesis class G (EMM blood group))
- PIGH (phosphatidylinositol glycan anchor biosynthesis class H)
- PIGL (phosphatidylinositol glycan anchor biosynthesis class L)
- PIGM (phosphatidylinositol glycan anchor biosynthesis class M)
- PIGN (phosphatidylinositol glycan anchor biosynthesis class N)
- PIGO (phosphatidylinositol glycan anchor biosynthesis class O)
- PIGQ (phosphatidylinositol glycan anchor biosynthesis class Q)
- PIGS (phosphatidylinositol glycan anchor biosynthesis class S)
- PIGT (phosphatidylinositol glycan anchor biosynthesis class T)
- PIGU (phosphatidylinositol glycan anchor biosynthesis class U)
- PIGV (phosphatidylinositol glycan anchor biosynthesis class V)
- PIGW (phosphatidylinositol glycan anchor biosynthesis class W)
- PIGX (phosphatidylinositol glycan anchor biosynthesis class X)
- PIGY (phosphatidylinositol glycan anchor biosynthesis class Y)
- PIGZ (phosphatidylinositol glycan anchor biosynthesis class Z (Gwada blood group))
- PIK3C3 (phosphatidylinositol 3-kinase catalytic subunit type 3)
- PIK3CA (phosphatidylinositol-4,5-bisphosphate 3-kinase catalytic subunit alpha)
- PIK3CB (phosphatidylinositol-4,5-bisphosphate 3-kinase catalytic subunit beta)
- PIK3CD (phosphatidylinositol-4,5-bisphosphate 3-kinase catalytic subunit delta)
- PIK3CG (phosphatidylinositol-4,5-bisphosphate 3-kinase catalytic subunit gamma)
- PIP4P1 (phosphatidylinositol-4,5-bisphosphate 4-phosphatase 1)
- PIP4P2 (phosphatidylinositol-4,5-bisphosphate 4-phosphatase 2)
- PISD (phosphatidylserine decarboxylase)
- PITPNA (phosphatidylinositol transfer protein alpha)
- PITPNB (phosphatidylinositol transfer protein beta)
- PITPNC1 (phosphatidylinositol transfer protein cytoplasmic 1)
- PITPNM1 (phosphatidylinositol transfer protein membrane associated 1)
- PITPNM2 (phosphatidylinositol transfer protein membrane associated 2)
- PITPNM3 (PITPNM family member 3)
- PLA1A (phospholipase A1 member A)
- PLCB1 (phospholipase C beta 1)
- PLCB2 (phospholipase C beta 2)
- PLCB3 (phospholipase C beta 3)
- PLCB4 (phospholipase C beta 4)
- PLCD1 (phospholipase C delta 1)
- PLCD3 (phospholipase C delta 3)
- PLCD4 (phospholipase C delta 4)
- PLCE1 (phospholipase C epsilon 1)
- PLCG1 (phospholipase C gamma 1)
- PLCG2 (phospholipase C gamma 2)
- PLCH1 (phospholipase C eta 1)
- PLCH2 (phospholipase C eta 2)
- PLCXD1 (phosphatidylinositol specific phospholipase C X domain containing 1)
- PLCXD2 (phosphatidylinositol specific phospholipase C X domain containing 2)
- PLCXD3 (phosphatidylinositol specific phospholipase C X domain containing 3)
- PLCZ1 (phospholipase C zeta 1)
- PLEKHA8 (pleckstrin homology domain containing A8)
- PLSCR1 (phospholipid scramblase 1)
- PLSCR2 (phospholipid scramblase 2)
- PLSCR3 (phospholipid scramblase 3)
- PLSCR4 (phospholipid scramblase 4)
- PLSCR5 (phospholipid scramblase family member 5)
- PLTP (phospholipid transfer protein)
- PREX1 (phosphatidylinositol-3,4,5-trisphosphate dependent Rac exchange factor 1)
- PTDSS1 (phosphatidylserine synthase 1)
- PTDSS2 (phosphatidylserine synthase 2)
- PTEN (phosphatase and tensin homolog)
- TPTE2 (transmembrane phosphoinositide 3-phosphatase and tensin homolog 2)

Link: http://www.hmdb.ca/metabolites/HMDB10019
